Organism: Homo sapiens
Source: Enrichr library Rummagene signatures
Set type: gene sets mined from supplementary tables of open-access papers
Resource: https://rummagene.com/

Labelled up (141):
ABCC3, ABR, ADAM8, ADORA2B, ANK3, APP, ARHGEF3, ASAP2, ATF3, ATP1B1, ATP2B4, B4GALT1, BCAR3, BCL3, BDKRB1, BMP7, BTG2, BUB1B-PAK6, CDH3, CDK6, CDKN1A, CEBPA, CFLAR, CLCA2, COL17A1,
COL4A1, COL4A2, COL5A1, CTDSPL, DACT2, DRAP1, DST, DUSP16, DUSP6, EDN1, EEF2K, EFNB2, EHD4, EPHA2, FGD3, FOSL1, GADD45A, GATA2, GNA15, GNG4, GPX2, GRB7, HBEGF, HES1, HES5,
IFIT3, IFITM1, IFITM3, IFNAR1, IFNGR1, IFNGR2, IKBKE, IL1R2, IL1RN, IL4R, IL7R, IRF6, ISG15, ITGA2, ITGB1, ITGB6, ITGB8, JAG1, JAG2, JUNB, KLK6, KRT1, KRT5, LAMB1, LAMB3,
LAMC2, LFNG, LIF, LIMA1, LYN, MAP4K4, MRTFA, MT1X, MT2A, MTSS1, MXD1, NCS1, NEFL, NFKB1, NHERF1, NMU, NOTCH3, OAS2, OAS3, PAK6, PARP14, PIK3C2B, PIR, PLAT, PLAU,
PPP1R14C, PRDM1, PTGS1, RAP1GAP, RFX2, RGS2, RGS20, RIGI, SDC1, SDC4, SERPINB2, SERPINE1, SLC2A1, SLC7A8, SLC9A2, SLCO3A1, SMAD3, SMAD6, SNAI2, SP100, SPAG9, STAT1, STX11, SVIL, TFPI,
TGM2, TJP2, TNC, TNFRSF10A, TNFRSF10B, TNFRSF10C, TNFRSF10D, TNFSF10, TPM1, UNC5A, UPP1, VAV3, VIPR1, WNT3A, WNT4, WNT7A

Set: PMC5093089-NIHMS753191-supplement-Supplemental Table 5.xlsx-TNF Up OR down-TNF Up Or Down Mapped
Study: PMC5093089
